# Protein kinase c family (PKC)

Organism: Drosophila melanogaster
Source: FlyBase gene groups

Classical protein kinase c subfamily (CPKC) (2):
Pkc53E inaC

Atypical protein kinase c subfamily (APKC) (1):
aPKC

Novel protein kinase c subfamily (NPKC) (2):
Pkc98E Pkcdelta

Identifier: FBgg0000246
Parent terms: subgroup of Agc-kinases (AGC)
Child terms with annotated genes: Classical protein kinase c subfamily (CPKC) (2); Atypical protein kinase c subfamily (APKC) (1); Novel protein kinase c subfamily (NPKC) (2)
